Organism: Homo sapiens
Source: ChEA3 tissue library, breast
Content: genes co-expressed with the factor in samples of this tissue

Co-expressed genes (300):
RP11-241N4.2, BIN2P2, IL17A, OR52E3P, FERD3L, TRBV5-8, CER1, SLC2AXP1, SSU72L3, POLD2P1, RP11-346J10.2, AC097359.2, CTC-459F4.7, AC079325.5, TTC24, ARAFP1, AC009892.5, HCG19P, RP11-101E5.2, RPL7L1P7, CTB-83J4.3, RP11-524L6.3, CEACAMP1, LINC00265-3P, RP11-750I4.2,
MTCL1P1, SLC25A1P3, IGHVII-51-2, RFPL4AP5, DUSP12P1, RP11-529O20.2, RP11-104D21.1, OR4B2P, RP11-109N23.1, EIF4E2P1, SMIM23, RP11-107P7.2, RP11-467P22.5, MLN, RP13-225O21.5, NUTF2P2, EIF4BP1, CRYGA, CDRT15P5, AC007253.1, RP11-612J15.3, RP11-346J10.3, AC024082.3, RP11-7G12.2, BRD7P5,
ARHGAP9, CTD-2230M5.3, ACTN4P1, VN1R34P, CTB-47B8.5, PHLDB3, GOLGA8UP, PPP1R2C, RP11-149P14.1, OR4C15, UBL5P3, OR4A13P, RP11-419N10.5, CENPVL3, RP11-60C6.5, PSMA8, AL591704.9, ANKRD34B, AC004953.1, CCNL2P1, SLAMF6P1, KRT16P1, SSU72L4, RPSAP6, RP11-133K1.1,
TRBV12-2, EEF1GP6, OR4F8P, RTL3, RP11-61D1.3, RP11-229P13.27, KRTAP13-5P, NOS2P2, SPATA31A6, AC008984.5, CST8, RP11-656A10.1, AKAP14, UTF1, FOXS1, AC105052.1, ELOCP23, GOLGA8F, RP3-388M5.8, TPMTP4, RP11-448N11.1, CTD-2526L21.2, RP11-713P14.1, RP11-455J15.1, RP11-109N23.6,
CPXCR1, TFAP2E, OR1AA1P, FAM86GP, UNC93A, OR2A15P, RP11-983C2.1, OR10G9, CTB-52I2.3, RP11-185N2.1, HMGN2P41, ACP7, KLF8P1, INCA1, NUTF2P6, GOLGA8G, PRSS44P, DEFB135, RP11-451H23.2, OR4C16, POLR2J2, GUSBP8, XIRP1, CTC-457E21.4, RPL7P52,
RP11-82K18.2, DEFA11P, RP11-493E3.2, RBMX2P1, KCNJ5-AS1, INSYN2B, VN1R8P, RPS10P21, CTC-457E21.5, RP11-169D4.3, OR2J4P, RP11-701B6.1, RP11-98L5.4, RP11-40H20.5, SLC25A1P1, RP11-524L6.2, RP11-25J3.2, RPL7P40, BCO1, IFNA17, AC083760.1, MRPL51P2, KRT18P60, RP11-1259L22.2, NPM1P28,
THAP12P6, RETREG2, RP5-849H19.2, IGHV8-51-1, RPL21P8, GS1-466O4.5, ARL2BPP4, CH17-60O17.1, CTRC, XXBAC-BPGBPG34I8.1, KRT8P1, OR5AO1P, RP5-890O15.3, NAT8, ATP5PBP2, RP11-45P15.2, RPL7P61, RP11-123M21.2, CXXC1P1, KRT16P3, RP11-795H16.2, HNRNPA3P13, ADAM20, NTF6G, ISL1,
IFNL3P1, CTD-3116E22.6, HNRNPA1P45, RP11-476B13.2, DEFB108C, RBMXP2, RP11-588H23.5, OR2AI1P, HCFC2P1, AC093698.1, ELK1, RPS15AP34, HEXIM1, RP11-272L13.2, HMGB1P48, AC005477.1, FAM187B, RP11-327P2.7, MTND1P22, KCNG1, EMX1, GRM5, RP11-613E4.5, SPATA31A7, ZNF733P,
RP11-54C4.2, TPT1P12, SPDYE7P, KNDC1, RP11-136I13.2, TNPO1P3, LY6G5C, IGHV3-50, CTD-2331H12.5, ZNF771, RP11-479F13.1, CTD-2026D20.3, RP11-684B2.5, CTD-2021A8.3, RP11-132J14.3, RP11-134L4.2, IGHV3-52, TCL1B, PAICSP5, RP11-429H5.1, CACNA1S, RPLP0P11, RP11-144A16.3, AC092835.2, VN1R9P,
SAP18P1, LCORL, RP11-706C16.13, RP3-432I18.1, DACH2, ARRB2, SENP3, OR11K1P, JUND, OPRL1, DCDC2C, TMPRSS11BNL, RP4-597N16.1, RP11-355K23B.1, ATP5MGP4, PRSS45P, TIMP4, HIGD1AP4, RP11-74D3.2, LPA, RP1-232L24.2, RP11-101E19.7, OR1L4, PRAMEF27, SLC25A5P6,
TRBV10-1, RPL21P126, RP11-483E23.4, APLNR, RP11-107P7.6, CTD-2325K12.1, LL0XNC01-39B3.1, RP11-347H15.1, GIP, VWA2, RP11-290L7.5, RP11-1152B5.1, FAM86LP, RP11-744K17.3, RP11-309L24.6, PRSS42P, TLCD5, RP11-380N8.6, HCG27, TRBV7-8, IGHV3OR16-13, CTD-2313N18.8, HAPLN2, ALAS1, RP11-526D8.7,
PLEKHA1, UNC93B4, RP11-267D19.2, RP11-139F4.2, RP11-864J10.2, BCAP31P1, RP11-736G13.2, RP11-560O20.1, C2orf69P4, AC011290.5, RP11-296L22.7, DUX4L45, CGB3, CTC-235G5.2, CPT1C, PNPT1P1, RS1, NPFFR1, LBX2, TUBB4BP7, POP4, MRPS21P7, OR10G4, IMMP1LP1, OR51T1

Transcription factor: FOXN1 (forkhead box N1)
